# Epidermal lamellar body

Organism: Homo sapiens
Source: Enrichr library Jensen COMPARTMENTS
Set type: proteins located in a subcellular compartment
Resource: http://compartments.jensenlab.org/

Genes (20):
DEFB4A, ADSL, GPAM, PIM1, DEFB103A, ABCA12, GPAT3, FA2H, DAND5, GBA1, DNTT, GPAT2, STS, CAMP, UGCG, TWIST1, SH3GLB2, CASP14, FLG, ELOVL4
